# ZNF675 (zinc finger protein 675)

Organism: Homo sapiens
Source: ChEA3 tissue library, adipose
Content: genes co-expressed with the factor in samples of this tissue

Co-expressed genes (300):
HSD17B2, CTD-2311M21.2, RP5-1063M23.3, ZNF765, KIAA2012, KCNV1, WHAMMP3, DLEU1, OPRD1, DPY19L2P2, ZNF611, GADL1, ZNF519, RP11-849H4.2, AC156455.2, CCDC30, AKR1B15, ZNF19, TEX9, MRPS17P1, ZNF814, NBPF9, ZNF773, ZNF670-ZNF695, GLB1L3,
GALR1, MTRFR, AK9, PPP2R2B, C12orf60, RP11-124L9.2, ZNF470, CHMP1B2P, CCDC148, RP11-308D16.2, ZNF493, RP11-551L14.4, ZNF549, DNM1P51, UNC80, IGFL4, DIP2C-AS1, ANKRD20A19P, ZNF141, TPTE2P2, CCDC125, ANKRD36BP2, CYB5R4, FAM47E, ACSM2A,
GOLGA2P11, CFAP251, FGF13, CAPS2, MCPH1, LINC00680, EFHC1, ATP10B, ZNF347, ZC3H6, MPV17L, RP11-10O17.1, FAM135B, SMIM8, ERVW-1, ZNF208, BAZ2B, TTC34, MYLK3, MAGI2, CYB5R5, CCDC122, C4BPB, REL, INTU,
NPAP1, ZNF774, MAPKAPK5, BMS1P1, NOPCHAP1, SMAD2, TPH2, ERVFRD-1, ZNF667, DYNAP, KYNU, PGM5P2, ZNF674, HTRA4, CTD-2554C21.2, ODF2L, SRGAP3, ALG11, IYD, PDE6A, WDPCP, AC008072.1, RP11-586D19.1, SVOP, ZNF665,
RP11-646I6.3, ZNF264, SBF2, RPAP2, LRRC37A3, VPS13B, RDH16, ZSCAN30, EPB41L4A, AC007040.11, LRIG2, FRRS1L, SSTR2, INO80C, LINC02898, EPC1, SCG3, ADGRF1, EYS, TCAF2, AL023806.1, OLA1P3, MCF2L2, DNAL1, GPATCH2L,
SKINT1L, CCDC90B, ZNF708, ZNF891, ANXA13, IQANK1, SPEF2, SLFN12L, CATSPERB, POTEC, ZNF385C, ZNF714, GABRG3, HELB, CYP4F8, RP11-455G16.1, ZNF431, SRARP, OPRM1, ZNF280D, ZNF429, FRK, MYOM3, FGGY, ZNF529,
BX004987.1, RP11-526A4.1, C12orf76, SFT2D2, ZNF701, DFFB, B4GALNT2, SLC44A3-AS1, TNR, CYP3A5, FAM227A, FAM228B, PATE4, L3MBTL1, KCNB1, POLR1HASP, SPINK9, CTCFL, SLC35E3, XRCC2, RP11-153M7.3, INO80D, ADCY2, PRDM7, CECR7,
WTIP, SPDYE5, SCAND2P, GOLGA8R, SLC27A5, TMEM236, UGT1A1, MDM4, ACSM2B, RP11-9J18.1, ZNF471, SLC28A2, SHISA9, ZNF605, HTN1, CMSS1, ANKRD36B, ZNF808, ZC3H11D, ANKRD20A3P, ASB3, GTF2IP12, ALOX12P2, CROCCP3, ZNF562,
HMBOX1, AGO3, ZNF283, DNAAF4, ZNF571, TNFRSF9, CCDC171, CFAP92, STK33, KMT2A, ZNF585B, NEDD4, HYKK, MBD5, RNFT2, TBC1D32, DRC8, ABCC9, KIF6, ZNF525, SHPRH, ACOT11, EPPIN, RBM28, SHISAL2A,
ZNF713, ZKSCAN3, TSPAN10, CHP2, CYP4A11, ADAM32, OR7D2, RGSL1, DDHD1, UHRF2P1, CATSPER2, MCM9, USF3, CSMD3, RP11-169L17.3, KAT6B, CFAP69, ANKLE1, SLC22A25, ATXN3, TFPI, ZNF793, LRRC57, ZNF782, ZNF785,
SPDYE16, RP11-484L7.2, MIPOL1, LRRC37B, SLC60A2, LDHAL6CP, ZNF660, HLA-L, FAR2P1, CNKSR3, KLRD1, TTC6, NOS1, FER1L5, INSL6, RP13-726E6.2, PXYLP1, DENND2C, FBXL20, NRDE2, NOTCH2NLA, FUT2, PUS7L, FAM241A, TAF1,
BEST3, ZNF273, ZFP42, SCIMP, RASEF, POTEI, ERICH3, ZNF490, SLC26A8, CEP152, RP11-1023L17.1, C2orf81, HTN3, SPDYE1, ZNF587, ZNF737, FBXO15, CEACAM8, METTL21EP, DET1, C2CD3, ZNF555, SACK1F, TULP4, KPNA5
